Organism: Canis lupus familiaris
Source: Gene Ontology annotations
Aspect: molecular function
Evidence codes: IEA electronic annotation

Genes annotated directly (1):
- FXN (frataxin): enables, IEA

GO term: iron chaperone activity
Directly binding to and delivering iron ions to a target protein.
Identifier: GO:0034986
Synonyms: iron carrier activity
Parent terms: is a metallochaperone activity
